TRPC5 (Homo sapiens): relations recorded in curated interaction databases

TRPC5 interacts with AK6 (IntAct) [PMID 28514442]; DRD2 (BioGRID) [PMID 18261457]; ENKUR (BioGRID) [PMID 15385169]; FKBP4 (BioGRID) [PMID 15199065]; HNF4A (BIND) [PMID 14988562]; HOMER1 (BioGRID) [PMID 14505576]; HOMER3 (BioGRID) [PMID 14505576]; ITPR1 (BioGRID) [PMID 14505576]; ITPR3 (BioGRID/HPRD) [PMID 11290752]; MX1 (BIND/IntAct/HPRD) [PMID 15757897]; NHERF1 (HPRD) [PMID 10980202]; SEC24B (IntAct/BioGRID) [PMID 28514442]; STMN1 (BioGRID) [PMID 12858178]; STMN2 (BioGRID/HPRD) [PMID 12858178]; STMN3 (BioGRID) [PMID 12858178]; STMN4 (BioGRID) [PMID 12858178]; TAF9 (BioGRID) [PMID 28514442]; TERF1 (BioGRID) [PMID 20811636]; TERF2 (BioGRID) [PMID 20811636]; TNFRSF1A (BioGRID) [PMID 20458742]; TRPC1 (BioGRID/HPRD) [PMID 11301024, 12032305, 12857742]; TRPC3 (BioGRID/HPRD) [PMID 12857742]; TRPC4 (BioGRID/HPRD) [PMID 12032305, 12857742]; TRPC4AP (BioGRID) [PMID 20458742]; TRPC6 (BioGRID/HPRD) [PMID 12857742].